Compounds and their targets, DGIdb
Organism: Homo sapiens
Each line gives the genes, then the name.

RCE1 (inhibitor; GuideToPharmacology) -> CID16197121
RECQL (DTC) -> PEPSTATIN
RECQL (DTC) -> NSC-91340
RECQL (DTC); APEX1 (DTC); TDP1 (DTC) -> AMPICILLIN TRIHYDRATE
RECQL (DTC); BLM (DTC); KAT2A (DTC) -> RO-0282750
RECQL (DTC); CASP3 (DTC); BRAF (JAX-CKB) -> PAC-1
RECQL (DTC); NFE2L2 (DTC) -> DIBROMOACETIC ACID
REG3A (TTD) -> ALF-5755
REG3A (TTD) -> BTI-410
RELA (DTC) -> PYROCATECHOL VIOLET
RELA (DTC) -> MULBERROFURAN H
RELA (DTC) -> CYNAROPICRIN
RELA (DTC) -> BROMOPYROGALLOL RED
RELA (DTC); NFKB1 (DTC) -> DEHYDROXYMETHYLEPOXYQUINOMICIN
RELA (DTC); NFKB1 (DTC); NFKB2 (DTC) -> QUERCETAGETIN
RELA (DTC); NFKBIA (DTC) -> (+)-TUBERIFERIN
RELA (DTC); TARDBP (DTC) -> MORUSINOL
REN (TEND, TTD, TdgClinicalTrial) -> REMIKIREN
REN (TTD) -> SR-43845
REN (TTD) -> TERLAKIREN
REN (TTD) -> SPP-600
REN (TTD) -> ACT-178882
REN (TTD, TdgClinicalTrial) -> VTP-27999
REN (TdgClinicalTrial) -> SPP676
REN (TdgClinicalTrial) -> SPP635
REN (inhibitor; ChEMBL) -> ALISKIREN FUMARATE
REN (inhibitor; ChEMBL, GuideToPharmacology) -> SITOKIREN
REN (inhibitor; ChEMBL, TTD) -> IMARIKIREN HYDROCHLORIDE
REN (inhibitor; GuideToPharmacology, TEND, TTD, TdgClinicalTrial); ABCB1 (PharmGKB) -> ALISKIREN
RET (CIViC) -> JAK2 INHIBITOR AZD1480
RET (JAX-CKB) -> ALW-II-41-27
RET (JAX-CKB) -> XMD15-44
RET (JAX-CKB) -> LOX-18228
RET (JAX-CKB) -> Y078-DM1
RET (JAX-CKB) -> RET INHIBITOR EP0031
RET (JAX-CKB) -> RET INHIBITOR TY-1091
RET (JAX-CKB) -> RET INHIBITOR HS-10365
RET (JAX-CKB) -> HG-6-63-01
RET (JAX-CKB) -> SYHA1815
RET (JAX-CKB) -> RET INHIBITOR FHND5071
